Organism: Candida albicans SC5314
Source: Candida Genome Database phenotype annotations

Genes whose perturbation gives this phenotype (11):
- SEC4 (Rab family GTPase): dominant negative, heterozygous diploid, classical genetics PMID:10572126
- CUP5 (H(+)-transporting V0 sector ATPase subunit c): repressible, heterozygous diploid, classical genetics, repressive conditions, doxycycline or tetracycline PMID:23913543
- PEP7 (Pep7p): null, homozygous diploid, classical genetics, decreased secreted aspartyl protease activity PMID:17005990
- VPS4 (AAA family ATPase): null, homozygous diploid, classical genetics, BSA agar, Sap2p secretion is decreased; BSA degradation is increased PMID:18814053; null, homozygous diploid, classical genetics, decreased extracellular protease activity PMID:17506830; null, homozygous diploid, classical genetics, decreased secreted lipase activity PMID:18814053; 1 more
- VPH1 (H(+)-transporting V0 sector ATPase subunit a): null, homozygous diploid, classical genetics, secreted protease and lipase activity PMID:23316054
- STP1 (Stp1p): null, homozygous diploid, classical genetics, YCB/BSA media, decreased secreted aspartyl protease activity PMID:16227594
- YPT1 (Rab family GTPase): dominant negative, heterozygous diploid, classical genetics, decreased secreted aspartyl protease activity PMID:11429473
- PTC1 (type 2C protein phosphatase): null, homozygous diploid, classical genetics, decreased extracellular protease activity PMID:18708562
- KEX2 (kexin): null, homozygous diploid, classical genetics, decreased secreted aspartyl protease activity PMID:9360967
- VPS11 (tethering complex subunit): null, homozygous diploid, classical genetics, decreased secreted lipase activity PMID:12796286; null, homozygous diploid, classical genetics, decreased secreted aspartyl protease activity PMID:12796286
- END3 (End3p): null, homozygous diploid, classical genetics PMID:35234488

Phenotype: protein secretion: decreased
Transport of proteins out of the cell by fusion of a membrane-bounded vesicle containing the proteins by fusion of the vesicle with the plasma membrane.
